MYB92 binding targets
Arabidopsis thaliana, Plant Cistrome DAP-seq (O'Malley et al. 2016)

Family: MYB
Product: myb domain protein 92
GEO sample: GSM1925481
Assay: DAP-seq on PCR-amplified, unmethylated leaf genomic DNA
Peaks: 1146
Target rule: peak summit from 1,000 bp upstream to 200 bp downstream of the gene start

Genes with a peak near their start (411):
AT4G32140, AT3G27500, CIPK18, MYB80, AT5G15200, AT1G06560, MUR1, AT5G17160, KUP5, GRP20, AT4G28460, BCE2, AT3G26750, AT1G13635, AT3G19360, AT4G38030, AT2G16586, YUC11, SEN1, AT3G09980, MIR396b, AT4G27570, LAP5, AT3G11560, TSBtype2,
LPR1, DFR, AT2G21430, CRLK1, SAM-2, AT3G33530, DHS1, AT5G33421, AT1G28680, AT4G10820, BCAT-1, FLN2, AT1G10900, AT5G16330, AT4G23500, 4CL2, AT3G54085, AT5G24760, AT1G06470, AT3G01880, AT1G56310, APPR6, AT3G51510, GSTU20, CYP98A3,
AT2G17680, AT3G54680, AT3G13226, AT2G44130, AT1G25530, AT2G36290, CCoAOMT1, MSD1, AT4G06599, AT3G50682, AT3G55580, AT4G34800, AT2G14520, AT5G51380, AT3G17130, AT3G20898, CYP704B1, EMB1135, AT1G29880, AT1G15770, RWA4, AT3G29630, AT1G21420, AT1G11785, AT3G51230,
CDKD1;1, AT3G13228, AT1G11360, AT5G01020, AT5G60060, AT1G48570, AT1G01570, STP12, DRL1, CP12-3, AT3G45580, UXS6, AT3G01580, AT3G22600, ASP4, KAT5, ERD2B, AT2G29710, EDA4, FER, AT5G66580, AT3G55573, AT5G14520, AT2G45300, ALDH3H1,
AT4G26483, MIR869, TSB1, AT1G05270, AT3G33528, AT3G04220, AT4G19920, MYB67, AT1G12460, AT5G26360, SAM1, AT1G72950, AT1G08050, NUDT11, AT4G28450, AT5G52130, DJ1F, AT4G21630, NRT2.6, CYP71A28, AT5G23750, AT1G58170, GEA6, AT3G05600, EMB1144,
AT2G36295, AT2G01600, AT2G35580, AT1G47280, G18F, ACD32.1, AT5G02540, WIN2, MYB3, AT4G11680, RUS6, MEE32, NEK5, WRKY56, CBR, CAT2, AT2G28060, AT1G53340, PLP8, AT5G05640, AT5G16250, chx28, MS2, DHNAT1, ABCG2,
AT4G21926, AT3G04590, AT5G47710, AT4G22753, AT3G22540, AT2G28940, MIR159a, AT4G24070, ACLB-1, AT5G53990, IPK1, CEL5, AT1G48990, AT3G26760, AT1G44970, AT1G02110, AT5G47400, MYB33, CRK12, AT4G40045, WRKY74, AT1G72240, WNK4, MTHFR2, AT3G05602,
AT3G27200, ROP1, AT2G41170, ATKDSA2, RKL1, AGP9, AT4G05620, PRA1.G2, EMB1080, AT4G39970, RAN4, AT2G16760, RIN4, COL2, AT2G04400, AT3G58770, GLB1, AT1G75370, AT1G29070, AT3G01980, MYB84, AT3G02390, AT1G53345, AT1G75180, AT4G12220,
AT2G38240, ESP, AT5G22020, AT1G52820, CYP705A6, ADT6, AT5G16720, AT5G58540, AT3G15010, ACR6, AT2G36881, AT3G66652, ALDH2B7, AT5G51910, GSTF9, AT3G53600, SMT2, VAMP725, ADT1, AT3G48840, TIL1, AT3G13660, AT5G29054, PAP29, AT3G21330,
AT3G58980, CYP710A2, RCI2B, GUN1, AT5G15790, ABA4, YLS5, AT2G08986, UBQ3, HTH, AT3G23460, RANGAP1, SAPX, ZAT6, AT2G35585, RAD52-2, ATCSLB05, AT1G67700, AT1G07220, MTHFR1, AT5G55860, AT2G48130, CBL, JMJ18, AT3G11490,
KUP6, AT2G14860, AT5G10160, XBAT34, AT3G02880, AT3G27570, AT2G22530, AT4G05040, AT1G60400, AT2G23690, AT3G61680, ARAC5, AT2G21340, AT2G29040, AT2G28240, C4H, LBD38, AT5G27889, MIR167d, KNAT7, AT1G14430, AT5G03250, CSA1, MFP2, AT1G12000,
AT1G61670, AT1G31935, MAPR3, AT2G45910, AGL61, MIR866, AT4G38080, PHB5, ATR2, AT1G55210, AT1G05450, AT1G77370, ABCG23, AT5G55340, AT1G03820, RGTA1, CCD1, AT1G04140, AT5G16920, XTH25, AT5G34780, NAC058, LCR12, AT5G07570, APR1,
CB5-B, PAS1, AT1G35830, ACLA-2, AT2G44430, AT4G12230, F3H, AT5G42060, AT5G19060, AT3G61678, AT1G01350, MBR1, ALDH10A9, AT4G09810, AT2G28770, QWRF8, SUB1, AT1G59453, AT1G22470, AT1G77855, AT1G06550, PROPEP3, AT3G08890, EXPA17, AT5G56820,
AT1G74790, AT2G43160, AT3G48180, AT1G29370, AT3G26616, FLA1, AT5G11650, BPC6, AT1G14170, LysoPL2, AT2G24700, AT1G29380, PDLP4, AT4G11690, ABCI19, PHT2;1, AT3G22620, AT4G29970, AT5G34828, HCT, cPT5, AT1G20290, AT1G69190, MAT3, TLP1,
BIO1, AT3G28460, AT2G46320, ERF1-3, AT4G39756, AT4G38040, AT4G24975, PRP39-2, GPAT4, TRP1, AT5G60710, AT1G19190, AT3G13760, AT4G40085, CLPP4, AT5G10340, AT2G24310, AT1G12451, AT3G45840, AT4G15960, AT2G44230, NRT2.3, AT2G46550, AT3G04360, RWP1,
AT1G20220, AT4G27130, AT3G44230, AT5G47700, AT3G43291, HOL2, AT1G21530, AT1G06265, AT5G08250, TOM40, SESA1, KCS10, AT3G02360, AT3G50685, AT1G16350, CXE12, AT1G80520, TTG2, AT2G30850, AT3G45490, SPL7, AT2G01023, AT1G75190, AT4G24130, SNOR108,
AT5G27890, AT2G37670, ADT4, AT5G19485, AT5G62210, AT5G07475, AT3G14960, AT5G02580, WRKY39, PAL2, WRKY24
